Organism: Homo sapiens
Source: DisGeNET, all sources
Class: Neoplastic Process

Score below 0.1, mostly text-mined (8):
FHIT MET PRKN CXCL14 RNF139 MUL1 CBLL2 FLCN

Disease: Hereditary Renal Cell Carcinoma
UMLS: C2608055
